# double-strand break repair

Organism: Pseudomonas aeruginosa PAO1
Source: Gene Ontology annotations
Aspect: biological process
Evidence codes: IBA biological aspect of ancestor; IEA electronic annotation

The repair of double-strand breaks in DNA via homologous and nonhomologous mechanisms to reform a continuous DNA helix.

Genes annotated directly (4):
- PA0716 (hypothetical protein): involved in, IEA
- PA4282 (exonuclease): involved in, IEA
- priA (primosome assembly protein PriA): involved in, IEA; IBA
- recD (exodeoxyribonuclease V subunit alpha): involved in, IEA

Genes annotated directly: involved in, IBA (6):
- recF (DNA replication and repair protein RecF)
- polA (DNA polymerase I)
- PA0329 (hypothetical protein)
- PA0787 (hypothetical protein)
- recO (DNA repair protein RecO)
- recR (recombination protein RecR)

Further genes annotated to more specific terms (5):
PA2138, PA2150, PA4634, recB, recC

Identifier: GO:0006302
Parent terms: is a DNA repair
Child terms with annotated genes: double-strand break repair via homologous recombination (3); double-strand break repair via nonhomologous end joining (3)
